Organism: Homo sapiens
Source: Harmonizome dataset HMDB Metabolites of Enzymes
Set type: metabolite
Association: protein-metabolite associations by manual literature curation
Measurement: association by literature curation

Genes (34):
- LIPA (lipase A, lysosomal acid type)
- PNPLA3 (patatin like domain 3, 1-acylglycerol-3-phosphate O-acyltransferase)
- DGAT2 (diacylglycerol O-acyltransferase 2)
- PNPLA4 (patatin like domain 4, phospholipase and triacylglycerol lipase)
- APOB (apolipoprotein B)
- MOGAT2 (monoacylglycerol O-acyltransferase 2)
- CETP (cholesteryl ester transfer protein)
- MTTP (microsomal triglyceride transfer protein)
- LIPF (lipase F, gastric type)
- PNLIPRP1 (pancreatic lipase related protein 1)
- LIPG (lipase G, endothelial type)
- SLC27A1 (solute carrier family 27 member 1)
- APOA4 (apolipoprotein A4)
- CPT1B (carnitine palmitoyltransferase 1B)
- APOC3 (apolipoprotein C3)
- APOA5 (apolipoprotein A5)
- DGAT1 (diacylglycerol O-acyltransferase 1)
- CD36 (CD36 molecule (CD36 blood group))
- PNLIP (pancreatic lipase)
- CES1 (carboxylesterase 1)
- MOGAT1 (monoacylglycerol O-acyltransferase 1)
- P4HB (prolyl 4-hydroxylase subunit beta)
- CPT2 (carnitine palmitoyltransferase 2)
- LIPC (lipase C, hepatic type)
- APOE (apolipoprotein E)
- PLB1 (phospholipase B1)
- LIPE (lipase E, hormone sensitive type)
- APOA1 (apolipoprotein A1)
- MOGAT3 (monoacylglycerol O-acyltransferase 3)
- CPT1A (carnitine palmitoyltransferase 1A)
- PNLIPRP2 (pancreatic lipase related protein 2 (gene/pseudogene))
- LPL (lipoprotein lipase)
- CEL (carboxyl ester lipase)
- MGLL (monoglyceride lipase)

Gene list: TG(22:0/20:3n6/20:5(5Z,8Z,11Z,14Z,17Z))
Link: http://www.hmdb.ca/metabolites/HMDB46727
